# Ighmbp2 (immunoglobulin mu DNA binding protein 2)

Organism: Mus musculus
Source: RegNetwork

Targets (11):
Gtf3c1 Slit3 Abt1 Ruvbl2 Robo1 Ighmbp2 Ruvbl1 Hspa1b Tyr Hnrnph1 Zbtb14
